Organism: Homo sapiens
Source: Alliance of Genome Resources disease annotations
Evidence codes: IAGP association of genotype and phenotype

Associated genes (1):
- SLC52A3 (solute carrier family 52 member 3): implicated, IAGP

Disease: Fazio-Londe disease
A progressive bulbar palsy that is characterized by motor, sensory and cranial neuronopathy and that has material basis in homozygous mutation in the C20ORF54 gene on chromosome 20p13.
Identifier: DOID:0080632
Synonyms: childhood progressive bulbar palsy; Fazio Londe syndrome; progressive bulbar palsy of childhood; riboflavin transporter deficiency neuronopathy
Parent terms: is a autosomal recessive disease; is a progressive bulbar palsy
